Disease: non-Langerhans-cell histiocytosis
Species: Rattus norvegicus
Database: Alliance of Genome Resources disease annotations
Description: A histiocytosis that is characterized by the accumulation of histiocytes that do not meet the phenotypic criteria for the diagnosis of Langerhans cells.
Identifier: DOID:4330
Synonyms: Xanthoma Disseminatum
Parent terms: is a histiocytosis
Child terms with annotated genes: hemophagocytic lymphohistiocytosis (13); Niemann-Pick disease (4); sea-blue histiocytosis (1); Sinus Histiocytosis (1)
Evidence codes: IEA electronic annotation

Associated genes (2):
- Rab27a (RAB27A, member RAS oncogene family): implicated via orthology, IEA based on RAB27A (Hsa)
- Prf1 (perforin 1): implicated via orthology, IEA based on PRF1 (Hsa)

Further genes annotated to more specific terms (17):
Apoe, Cd163, Elp1, Il18, Mlph, Myo5a, Myo5b, Myo5c, Npc1, Npc1l1, Npc2, Rc3h1, Slc29a3, Smpd1, Stx11, Stxbp2, Unc13d
